# negative regulation of 1-phosphatidyl-1D-myo-inositol 4,5-bisphosphate biosynthetic process

Organism: Caenorhabditis elegans
Source: Gene Ontology annotations
Aspect: biological process
Evidence codes: IGI genetic interaction; IMP mutant phenotype

Any process that stops, prevents or reduces the frequency, rate or extent of 1-phosphatidyl-1D-myo-inositol 4,5-bisphosphate biosynthetic process.

Genes annotated directly (4):
- arf-6 (ADP-ribosylation factor 6): involved in, IGI with rab-10 PMID:22869721
- cnt-1 (ANK_REP_REGION domain-containing protein;Arf-GAP with coiled-coil, ANK repeat and PH domain-containing protein 2;Truncated cnt-1): involved in, IMP PMID:22869721
- rab-10 (Ras-related protein Rab-10): involved in, IGI with arf-6 PMID:22869721; IMP PMID:22869721
- rab-8 (Ras-related protein Rab-8A): involved in, IMP PMID:22869721

Identifier: GO:1902647
Synonyms: down regulation of 1-phosphatidyl-1D-myo-inositol 4,5-bisphosphate anabolism; down regulation of 1-phosphatidyl-1D-myo-inositol 4,5-bisphosphate biosynthesis; down regulation of 1-phosphatidyl-1D-myo-inositol 4,5-bisphosphate biosynthetic process; down regulation of 1-phosphatidyl-1D-myo-inositol 4,5-bisphosphate formation; down regulation of 1-phosphatidyl-1D-myo-inositol 4,5-bisphosphate synthesis; down-regulation of 1-phosphatidyl-1D-myo-inositol 4,5-bisphosphate anabolism
Parent terms: is a negative regulation of phospholipid biosynthetic process; is a regulation of 1-phosphatidyl-1D-myo-inositol 4,5-bisphosphate biosynthetic process
Regulates: negatively regulates 1-phosphatidyl-1D-myo-inositol 4,5-bisphosphate biosynthetic process
